Organism: Mus musculus
Source: TFLink, small-scale evidence

Targets (17):
- Abcg2 (ATP binding cassette subfamily G member 2 (Junior blood group)): inferred by curator [TRRUST]; PMID 29087512, 18356544
- Cdh5 (cadherin 5): inferred by curator [TRRUST]; PMID 17563748, 29087512
- Cited2 (Cbp/p300-interacting transactivator, with Glu/Asp-rich carboxy-terminal domain, 2): inferred by curator [TRRUST]; PMID 17804822, 29087512
- Col10a1 (collagen, type X, alpha 1): inferred by curator [TRRUST]; PMID 29087512, 20495570
- Efna1 (ephrin A1): inferred by curator [TRRUST]; PMID 29087512, 18434321
- Epo (erythropoietin): inferred by curator [TRRUST]; PMID 17804822, 17712557, 18056838, 18451309, 29087512
- Flt1 (FMS-like tyrosine kinase 1): inferred by curator [TRED, TRRUST]; PMID 17202159, 15192019, 29087512
- Fxn (frataxin): inferred by curator [TRRUST]; PMID 17322295, 29087512
- Ikbkg (inhibitor of kappaB kinase gamma): inferred by curator [TRED]; PMID 17202159
- Kdr (kinase insert domain protein receptor): inferred by curator [TRED]; PMID 17202159; inferred by curator [TRRUST]; PMID 29087512, 12464608
- Pou5f1 (POU domain, class 5, transcription factor 1): inferred by curator [TRRUST]; PMID 16510872, 29087512
- Retnla (resistin like alpha): inferred by curator [TRED]; PMID 17202159
- Runx2 (runt related transcription factor 2): inferred by curator [TRRUST]; PMID 29087512, 18442887
- Serpine1 (serine (or cysteine) peptidase inhibitor, clade E, member 1): inferred by curator [TRRUST]; PMID 17804822, 29087512
- Tek (TEK receptor tyrosine kinase): inferred by curator [TRED]; PMID 17202159
- Vcam1 (vascular cell adhesion molecule 1): inferred by curator [TRRUST]; PMID 18451309, 29087512
- Vegfa (vascular endothelial growth factor A): inferred by curator [TRED]; PMID 17202159

Transcription factor: Epas1 (endothelial PAS domain protein 1)
